Disease: asphyxiating thoracic dystrophy 2
Species: Drosophila melanogaster
Database: Alliance of Genome Resources disease annotations
Description: An asphyxiating thoracic dystrophy that has material basis in homozygous mutation in the IFT80 gene on chromosome 3q25.
Identifier: DOID:0110086
Synonyms: ATD2; short-rib thoracic dysplasia 2 with or without polydactyly; SRTD2
Parent terms: is a asphyxiating thoracic dystrophy; is a autosomal recessive disease
Evidence codes: IEA electronic annotation

Associated genes (1):
- Oseg5 (Outer segment 5): implicated via orthology, IEA based on IFT80 (Hsa), Ift80 (Mmu), ift80 (Dre)
